Disease: Tatton-Brown-Rahman syndrome
Species: Rattus norvegicus
Database: Rat Genome Database disease ontology annotations
Description: A syndromic intellectual disability characterized by tall stature, a distinctive facial appearance, and impaired intellectual development that has material basis in heterozygous mutation in the DNMT3A gene on chromosome 2p23.3.
Identifier: DOID:0112339
Synonyms: DNMT3A overgrowth syndrome; DOS; Tatton-Brown-Rahman overgrowth syndrome; TBRS
Parent terms: is a autosomal dominant disease; is a syndromic intellectual disability; is a syndrome; is a Gigantism; is a Growth Disorders
Evidence codes: ISO sequence orthology; ISS sequence or structural similarity

Genes annotated directly (2):
- Dnmt3a (DNA methyltransferase 3 alpha): ISO from OMIM; ISO from ClinVar PMID:16199547; ISS from MouseDO
- Ptchd1 (patched domain containing 1): ISO from ClinVar PMID:25741868
